Organism: Homo sapiens
Source: Harmonizome dataset GO Biological Process Annotations 2023
Set type: biological process
Association: gene-biological process associations from curated gene annotations
Measurement: association by literature curation

Genes (23):
ARRB1, BAZ1B, BRCA1, CTBP1, DDX21, DEK, ERCC6, FLCN, FOXP3, GLYR1, MYBBP1A, MYOCD, NFYA, NFYB, NFYC, NOC2L, NOS1, PPARGC1A, SET, SF3B1, SMARCA5, THAP7, TWIST1

Gene list: regulation of histone acetylation
Any process that modulates the frequency, rate or extent of the addition of an acetyl group to a histone protein. (Gene Ontology, GO_0035065)
Link: http://amigo.geneontology.org/amigo/term/GO_0035065
